Organism: Homo sapiens
Source: Enrichr library PFOCR Pathways 2023
Set type: genes read from a pathway figure of a published paper
Resource: https://pfocr.wikipathways.org/

Genes (23):
RBX1, ATF6, OS9, UBE2G2, CDC42, SEC13, RGS14, LAT, GIP, ID1, AR, BRAF, ARAP3, SKP1, CLOCK, CASP12, RBX1-PS, CRK, PKD1, CAD, UFD1, DOCK4, VAV2

Set: PMC6770051 F5
Study: PMC6770051
